Set: rbbp8
Species: Homo sapiens
Database: Harmonizome dataset GeneRIF Biological Term Annotations
Description: retinoblastoma binding protein 8. The protein encoded by this gene is a ubiquitously expressed nuclear protein. It is found among several proteins that bind directly to retinoblastoma protein, which regulates cell proliferation. This protein complexes with transcriptional co-repressor CTBP. It is also associated with BRCA1 and is thought to modulate the functions of BRCA1 in transcriptional regulation, DNA repair, and/or cell cycle checkpoint control. It is suggested that this gene may itself be a tumor suppressor acting in the same pathway as BRCA1. Three transcript variants encoding two different isoforms have been found for this gene. More transcript variants exist, but their full-length natures have not been determined. [provided by RefSeq, Jul 2008] (NCBI Entrez Gene Database, 5932)
Set type: biological term
Association: gene-biological term associations from literature-supported statements describing functions of genes
Measurement: association by literature curation

Genes (3):
- RBBP8 (RB binding protein 8, endonuclease)
- CASP5 (caspase 5)
- NRXN1 (neurexin 1)
